# CHRD

Organism: Homo sapiens
Source: miEAA, NPInter mature

microRNAs (20):
hsa-miR-4500, hsa-miR-608, hsa-miR-506-3p, hsa-miR-4458, hsa-miR-218-1-3p, hsa-miR-1286, hsa-miR-124-3p, hsa-miR-330-3p, hsa-miR-188-3p, hsa-miR-1324, hsa-miR-940, hsa-miR-4270, hsa-miR-515-3p, hsa-miR-196a-3p, hsa-miR-98-5p, hsa-miR-1827, hsa-miR-196b-3p, hsa-miR-22-3p, hsa-miR-4257, hsa-miR-892b
